Organism: Homo sapiens
Source: Enrichr library Rare Diseases GeneRIF ARCHS4 Predictions
Set type: genes associated with a disease
Resource: https://www.ncbi.nlm.nih.gov/gene/about-generif

Genes (200):
MOGAT2, CDHR2, NR1H4, ACE, F11, CYP8B1, AADAC, GRAMD4, PBLD, SLC6A19, CMBL, PAH, GLUD1, CYP2J2, MLXIPL, MISP, RXRA, LDHD, GJB1, CERS2, CFB, DPEP1, UGT2B4, TMT1A, PCK1,
PLG, AMN, MTTP, MYO1A, TBC1D9B, SEC16B, ECHDC2, CREB3L3, GPT, SELENOP, ABHD2, UGT2B7, XPNPEP2, ACSM5, G6PC1, SORD, C3, MST1, TMBIM1, ACSS2, NUCB1, EPS8L3, MAOB, OTC, SERPINA4,
CCL15-CCL14, SLC22A7, ANPEP, KIAA2013, AGPAT3, SLC39A5, C4A, HNF4A, CYP4F2, ATRN, CPB2, VIL1, HKDC1, BAAT, ACSL5, ADI1, CYP4F12, CLUH, ENPEP, ALDH4A1, NFE2L1, SLC13A2, SLC5A1, AMBP, SLC22A1,
H6PD, AGXT, SEPHS2, SLC2A2, ACE2, CYP2C9, VTN, NR1I2, PLCB3, PRR15L, ATP1A1, CDHR5, MYO1D, C2, EPHX1, ACY1, PCYT2, PON1, APOC3, ENTPD5, MAOA, EPS8L2, C1orf115, PC, ENTPD8,
ACOX2, APCS, SUCLG2, TSPAN8, PLA2G12B, TMEM63B, DPYS, PROC, KNG1, RP4-608O15.3, MAT1A, HPR, PCK2, TMEM176A, HPN, ALDH2, PTPRH, APOC1, GNA11, TPCN1, ALB, ASL, ITPK1, CLRN3, POR,
PRAP1, MTARC2, DHRS11, UGT2B15, NHSL3, NAT2, SERPINA1, PDXK, TMEM37, HGD, GLYCTK, MGAT4B, TKFC, CYP27A1, APOH, HAO1, ALDOB, LAMP1, FABP1, ANGPTL3, SDF4, ORM2, SLCO2B1, ESRRA, CYP2C18,
APOC4-APOC2, TMEM82, DGAT1, RNF128, UGT1A4, A1CF, EPB41L4B, EPN1, UGT2A3, F13B, NOP9, MINK1, CES2, ARG1, ACOX1, MYH14, ST14, ACADVL, GATM, AKR7A3, ISX, SLC23A1, SLC12A7, INHBC, KHK,
OGDH, ADH1C, CHPT1, SLC28A1, HRG, CYP2D6, ITIH4, SLC17A4, GBA3, ARHGEF16, AOC1, ITIH1, GRINA, ERBB3, HSD17B6, F2, CRAT, SOWAHB, DNM2, TST, SLC38A3, SLC5A9, SERPINC1, MEP1A, ABCG8

Gene list: Refsum disease
